GO term: protein kinase A binding
Species: Danio rerio
Database: Gene Ontology annotations
Description: Binding to a protein kinase A.
Identifier: GO:0051018
Synonyms: PKA binding
Parent terms: is a protein binding
Child terms with annotated genes: protein kinase A catalytic subunit binding (4); protein kinase A regulatory subunit binding (7)
Aspect: molecular function
Evidence codes: IBA biological aspect of ancestor; IEA electronic annotation

Genes annotated directly (3):
- akap10 (A-kinase anchoring protein 10): enables, IEA
- akap12a (A-kinase anchoring protein 12a): enables, IEA
- akap12b (A-kinase anchoring protein 12b): enables, IEA

Genes annotated directly: enables, IBA (4):
- gskip (gsk3b interacting protein)
- si:dkey-171c9.3 (si:dkey-171c9.3)
- sphkap (SPHK1 interactor, AKAP domain containing)
- akap11 (A-kinase anchoring protein 11)

Further genes annotated to more specific terms (11):
prrc1, prkar1aa, wasf2, si:ch73-362m14.4, akap14, prkar2aa, prkar2b, akap19, smo, wasf3a, zgc:109889
